Gene list: Ephrin Signaling R-HSA-3928664
Species: Homo sapiens
Database: Enrichr library Reactome 2022
Set type: genes taking part in a curated pathway
Resource: https://reactome.org/download-data

Genes (18):
NCK2, EPHB2, EFNB1, SRC, EPHB4, EFNB3, EPHB3, RNASE1, FYN, MYL12A, SDCBP, GIT1, EPHB1, ARHGEF7, PKN1, EFNB2, PKN2, EPHB6
